URGCP (Homo sapiens): relations recorded in MSigDB transcription factor motif sets

URGCP has its expression controlled by ESRRA; LEF1; RORA.